mitochondrial transmembrane transport
Caenorhabditis elegans, Gene Ontology annotations

The process in which a solute is transported from one side of a membrane to the other into, out of or within a mitochondrion.

Identifier: GO:1990542
Parent terms: is a mitochondrial transport; is a transmembrane transport
Child terms with annotated genes: import into the mitochondrion (27); mitochondrial L-ornithine transmembrane transport (2)
Aspect: biological process
Evidence codes: IBA biological aspect of ancestor; IEA electronic annotation

Genes annotated directly (3):
- C16C10.1 (putative mitochondrial carrier C16C10.1): involved in, IEA
- sfxn-5 (Sideroflexin-5): involved in, IBA
- vdac-1 (putative voltage-dependent anion-selective channel): involved in, IBA

Further genes annotated to more specific terms (29):
- sfxn-1.4 (Sideroflexin-2;Sidoreflexin)
- tomm-40 (Mitochondrial import receptor subunit TOM40 homolog)
- sfxn-1.1 (Sideroflexin-1.1)
- scpl-4 (Mitochondrial import inner membrane translocase subunit TIM50)
- tin-44 (putative mitochondrial import inner membrane translocase subunit tin-44)
- sfxn-2 (Sidoreflexin)
- tomm-70 (Mitochondrial import receptor subunit tomm-70)
- sfxn-1.5 (Sidoreflexin)
- slc-25A29 (Mitochondrial carnitine/acylcarnitine carrier protein CACL)
- romo-1 (Reactive oxygen species modulator 1)
- Y94A7B.11 (Reactive oxygen species modulator 1)
- tomm-22 (Mitochondrial import receptor subunit TOM22 homolog)
- C34C12.8 (GrpE protein homolog, mitochondrial)
- F45G2.8 (Mitochondrial import inner membrane translocase subunit tim-16)
- T10F2.2 (Mitochondrial ornithine transporter 1)
- mpc-1 (putative mitochondrial pyruvate carrier 1)
- F53A3.7 (DNL-type domain-containing protein)
- timm-17B.2 (Translocase, Inner Mitochondrial Membrane)
- timm-23 (Mitochondrial import inner membrane translocase subunit TIM23)
- F32B4.2 (Peroxisome biogenesis protein 3-2-like)
- dnj-21 (Mitochondrial import inner membrane translocase subunit TIM14)
- haf-1 (HAlF transporter (PGP related))
- sfxn-1.3 (Sideroflexin-1;Sidoreflexin)
- sfxn-1.2 (Sidoreflexin)
- timm-17B.1 (putative mitochondrial import inner membrane translocase subunit tim-17B.1)
- mpc-2 (putative mitochondrial pyruvate carrier 2)
- tomm-7 (Mitochondrial import receptor subunit TOM7 homolog)
- F56B3.11 (Mitochondrial import inner membrane translocase subunit Tim21;TIM21-like protein, mitochondrial)
- tomm-20 (Mitochondrial import receptor subunit TOM20 homolog)
